# Myasthenia Gravis

Organism: Homo sapiens
Source: DisGeNET, curated associations
Class: Disease or Syndrome

Associated genes (6):
- CFB (complement factor B): score 0.40; CTD; 1 papers
- HLA-B (major histocompatibility complex, class I, B): score 0.36; CTD; 2 papers
- MUSK (muscle associated receptor tyrosine kinase): score 0.34; CTD; 2 papers
- HLA-DPB1 (major histocompatibility complex, class II, DP beta 1): score 0.33; CTD; 1 papers
- FAS (Fas cell surface death receptor): score 0.30; CTD; 1 papers
- POMC (proopiomelanocortin): score 0.30; CTD; 1 papers

UMLS: C0026896
